# Thrombocytosis (MP:0005505)

Organism: Mus musculus
Source: Enrichr library KOMP2 Mouse Phenotypes 2022
Set type: genes associated with a phenotype
Resource: https://www.mousephenotype.org/

Genes (69):
Usp32, Zmynd8, Ercc5, Paip1, Hspb6, Col4a5, Cps1, Ankrd13a, Arhgap25, Tial1, Ankrd12, Abcb4, Slc46a3, Cybc1, Trpm7, Evl, Pacsin2, Gpr146, Hipk3, Mysm1, Hbs1l, Zranb1, Nfya, Pwwp3a, Sfxn1,
Dmd, Klhl42, Rnaseh2a, Ermn, Brcc3, Gls2, Atp6v1d, Ptges2, Trub1, Arpc1b, Dpy19l3, Stk39, Sar1b, Sidt2, Cxcr2, Gdap2, Fbxo7, Rtbdn, Eftud2, Sgsh, Dusp1, Bach2, Hexb, Sdhc, Postn,
Dnttip1, Vangl1, Igf2bp3, Akt2, Clk1, Cyp19a1, Ctnnbip1, Ppp4r1, Tent5a, Dbndd2, Usp33, Plcg2, Kcne2, St18, Scarb2, Lmod3, Mybbp1a, Rdh16, Rad54l2
